Organism: Homo sapiens
Source: ChEA3 tissue library, fibroblast
Content: genes co-expressed with the factor in samples of this tissue

Co-expressed genes (300):
RP1-69E11.3 RBM17P4 RAP1BP2 RP11-727A23.8 SDHDP2 RP1-21O18.3 CFHR4 NEFH PIRT NEK3 GNB3 TXLNGY RP11-762H8.2 C2CD3 INA SLC25A35 MAP4K2 NEFHP1 AC024082.4 PCDHA13 ZRANB1 SPRN RP11-480I12.2 TTC21A PKN2
LDHAP2 R3HDM1 HMGN2P40 ZNF90P1 XRN1 RAB11FIP1P1 SRD5A1 FAM133B SYF2P1 PCM1 RPL23AP23 LYG1 ACAD10 ATP5PDP4 AC008850.3 CTD-2200P10.1 MTMR9 LSG1 RP11-195C7.2 ZNF800 PTPN4 RPL4P6 C17orf78 RP11-730B22.1 RP11-571F15.2
RIF1 KIF5A AC243687.1 SIGLEC16 KRT18P52 RP11-64K10.1 ZBTB40 STX16 ZDHHC17 CCDC186 ZNF846 INTS4 MRPL49 PPIP5K2 TIGD5 NUP210L OR7E31P ZNF814 HRH1 PPIAP7 ZNF425 SLC52A3 CCDC39 RYK KMT2C
ZNF562 PPARGC1B MAPK1 GRIK2 FAM81B TENT4B RPL29P14 RP11-578O24.2 RPL23AP34 GTPBP3 ILF2P2 ASH1L CBFA2T2 TSC1 TAS2R14 GPATCH2L TLR8 KATNA1 CYP2W1 ATOSA SELENOO ACOX1 TSPYL2 UGT2B4 MICOS10P3
NAIP SYCP2L PPIAP23 FRMPD2 ANKRD20A8P MTND4LP1 RPL32P34 TRMT10C REST CCT6A3P CYP2B7P UBQLNL TXNP6 SMARCA1 COA1 AC017081.1 AC017081.3 ANKRD20A3P ERICH1 AGAP5 DDR2 TRIM23 IDH3G IFT38 LYST
CD46 GCLC RP11-760D2.13 TTC3 SSX3 BDH2 RP11-307A17.2 RBM6 GP6 RUFY3 PRAMEF19 MBD5 FGF14 RBM26 CPSF2 SYAP1 LRRC57 RP11-444E17.6 RPL3P6 GBP3 EOGT CDK19 TAOK1 OR10V3P ATM
HDAC8 TM2D2 SCLT1 FGD6 ZNF157 NR4A3 RP11-606M12.1 AP000769.1 ARGLU1 TEX13D GRAMD2A MIB1 SLC51A CFAP221 HSFY3P DGKH GOLGB1 LBHD1 ZYG11B AOAH IRF5 TRIM52 AP4B1 TMPRSS5 EIF1P1
TIMM9P2 CHD9 HELZ BECN1 CR1 RP11-393I2.2 RALGAPA1 SDC1 SCAF11 ZNF808 TOGARAM1 NKTR AC133965.1 ADCY1 PMCHL2 RASAL2 FLI1 PRAP1 AGO3 LGALS12 SMCO1 DGKB KMT2A SLC17A7 MAGEB10
TBC1D30 CBLB ACER2 AC007790.4 RB1CC1 HNRNPA1P70 ZMYM1 RBM5 MKRN3 RP11-417N10.3 WWC2 BICDL2 NKAPD1 DST CPLANE1 AKR1B15 RP11-177B4.1 SHPRH ZNF639 SMG1 ETS2 RGPD5 ARID1B CHD2 DDX20
MOG TYW5 GS1-114I9.3 VSTM1 GOLGA8R VPS13B AKAP8 RP4-545C24.5 SMAD2 TSC2 ABI2 EIF5AP2 CREB3L4 ZBTB37 TMEM182 SLC16A12 SLC14A2 ZFYVE16 VCPIP1 TSLIG3C RASSF6 BIRC6 ZNF451 PHF20L1 RPL19P18
CIAO1 ZCCHC8 ZNF587 PLEKHG6 RP11-515E23.1 APPBP2 KCNB1 XAF1 BAZ2B SRGAP3 RGPD8 AP000705.8 RSRC2 DMBX1 FUT8 PRR14L HERC2P9 RBM39 ZNF764 CFHR3 ZNF558 PRR19 BOLA2P2 RPL7AP12 MTCO1P42
OGA RP11-85G20.1 NEDD4 KRCC1 UTP14C PRP4K TOP2B IRGQ ZNF366 NFKBIZ ENTPD3 CTD-2547L16.3 DDX6 SBF2 TMEM45A CLK1 DDX42 TSSK4 APOL2 POLR2J3 MIPOL1 MAP4K1 MYO1F AC006116.27 AC108059.1

Transcription factor: ZNF197 (zinc finger protein 197)
